microRNA set: response to insulin
Species: Homo sapiens
Database: miEAA, miRPathDB GO Biological process mature

microRNAs (24):
hsa-miR-184, hsa-miR-125a-5p, hsa-miR-625-3p, hsa-miR-33a-5p, hsa-miR-200c-3p, hsa-miR-429, hsa-miR-182-5p, hsa-miR-34a-5p, hsa-miR-145-5p, hsa-miR-138-5p, hsa-miR-181b-5p, hsa-miR-133a-3p, hsa-miR-126-3p, hsa-miR-21-5p, hsa-miR-26a-5p, hsa-miR-223-3p, hsa-miR-133b, hsa-miR-143-3p, hsa-miR-135a-5p, hsa-miR-339-3p, hsa-miR-22-3p, hsa-miR-96-5p, hsa-miR-200b-3p, hsa-miR-105-5p
